ASIC3 (Homo sapiens): relations recorded in curated interaction databases

ASIC3 interacts with ASIC2 (BioGRID) [PMID 10842183]; DLG4 (BIND/BioGRID) [PMID 15317815]; GOPC (BIND/BioGRID) [PMID 15317815]; LIN7B (BIND/BioGRID) [PMID 15317815]; MAGI1 (BIND/BioGRID) [PMID 15317815]; PRKACA (BioGRID) [PMID 12578970]; STOM (BioGRID) [PMID 15471860].